# purine nucleosidase activity

Organism: Arabidopsis thaliana
Source: Gene Ontology annotations
Aspect: molecular function
Evidence codes: EXP inferred from experiment; IBA biological aspect of ancestor; IDA direct assay; IEA electronic annotation

Catalysis of the reaction: a N-D-ribosylpurine + H2O = a purine + D-ribose.

Genes annotated directly (3):
- NSH3 (inosine-uridine preferring nucleoside hydrolase family protein): enables, EXP PMID:21235647; IEA
- URH1 (uridine-ribohydrolase 1): enables, IBA
- URH2 (uridine-ribohydrolase 2): enables, IDA PMID:30787180

Further genes annotated to more specific terms (3):
AT4G34840, MTN1, NSH4

Identifier: GO:0008477
Synonyms: purine nucleosidase reaction
Parent terms: is a hydrolase activity, hydrolyzing N-glycosyl compounds
Child terms with annotated genes: methylthioadenosine nucleosidase activity (2); adenosine nucleosidase activity (3); inosine nucleosidase activity (4); xanthosine nucleotidase activity (2)
